Compounds and their targets, Probes & Drugs
Organism: Homo sapiens
Each line gives the genes, then the name.

BCHE (biochemical pActivity 6.17) -> PD185913
BCHE (biochemical pActivity 6.19) -> PD185917
BCHE (biochemical pActivity 6.24) -> PD181335
BCHE (biochemical pActivity 6.24) -> Phenyl 10H-phenothiazine-10-carboxylate
BCHE (biochemical pActivity 6.24); ACHE (covalent) -> PD135963
BCHE (biochemical pActivity 6.25) -> PD182010
BCHE (biochemical pActivity 6.26); ACHE (biochemical pActivity 5.14); MAOB (cellular pActivity 4.58) -> AChE/BChE/MAO-B-IN-1
BCHE (biochemical pActivity 6.3); CHKA (biochemical pActivity 5.82); ACHE (biochemical pActivity 5.75) -> ACG548B
BCHE (biochemical pActivity 6.33) -> PD187282
BCHE (biochemical pActivity 6.37) -> PD187121
BCHE (biochemical pActivity 6.39); ACHE (covalent) -> PD135962
BCHE (biochemical pActivity 6.4) -> PD178771
BCHE (biochemical pActivity 6.4) -> Isosorbide-di-(benzylcarbamate)
BCHE (biochemical pActivity 6.4); ACHE (biochemical pActivity 6.06); CHKA (biochemical pActivity 6.4) -> ACG416B
BCHE (biochemical pActivity 6.41) -> PD187782
BCHE (biochemical pActivity 6.43); ACHE (biochemical pActivity 6.6); CHKA (biochemical pActivity 6.11) -> MN58b
BCHE (biochemical pActivity 6.45) -> Isosorbide-2-benzylcarbamate-5-triflate
BCHE (biochemical pActivity 6.46) -> PD181507
BCHE (biochemical pActivity 6.46) -> PD186998
BCHE (biochemical pActivity 6.46); ACHE (covalent) -> PD135667
BCHE (biochemical pActivity 6.47) -> PD180532
BCHE (biochemical pActivity 6.48) -> PD185927
BCHE (biochemical pActivity 6.49) -> BChE inhibitor 8012-9656
BCHE (biochemical pActivity 6.51) -> WAY-299696
BCHE (biochemical pActivity 6.56); ACHE (biochemical pActivity 8.15; cellular pActivity 8.15) -> CHEMBL3215768
BCHE (biochemical pActivity 6.58) -> DEMETHYLDEBROMOFLUSTRAMINE B
BCHE (biochemical pActivity 6.6) -> PD218572
BCHE (biochemical pActivity 6.6); ACHE (covalent) -> PD135643
BCHE (biochemical pActivity 6.62); ACHE (covalent) -> PD135937
BCHE (biochemical pActivity 6.66) -> PD179163
BCHE (biochemical pActivity 6.75) -> PD187106
BCHE (biochemical pActivity 6.82) -> PD181163
BCHE (biochemical pActivity 6.88); ACHE (biochemical pActivity 4.38) -> N,N'-(1',3'-propylene)-bis-(-)-nor-MEP
BCHE (biochemical pActivity 6.92) -> PD181162
BCHE (biochemical pActivity 6.92) -> PD187280
BCHE (biochemical pActivity 6.92); ACHE (biochemical pActivity 5.08) -> PD218071
BCHE (biochemical pActivity 6.92); ACHE (biochemical pActivity 5.91) -> N,N'-(1',6-hexylene)-bis-(-)-nor-MEP
BCHE (biochemical pActivity 6.99); ACHE (biochemical pActivity 6.57) -> N,N'-(1',7'-heptylene)-bis-(-)-nor-MEP
BCHE (biochemical pActivity 7.0) -> PD181161
BCHE (biochemical pActivity 7.0) -> PD181218
